Organism: Homo sapiens
Source: Enrichr library Rare Diseases AutoRIF Gene Lists
Set type: genes associated with a disease
Resource: https://amp.pharm.mssm.edu/geneshot/

Genes (107):
- ARX (aristaless related homeobox)
- ASAH1 (N-acylsphingosine amidohydrolase 1)
- ATG12 (autophagy related 12)
- ATN1 (atrophin 1)
- ATXN1 (ataxin 1)
- ATXN2 (ataxin 2)
- ATXN3 (ataxin 3)
- ATXN7 (ataxin 7)
- BAD (BCL2 associated agonist of cell death)
- BAIAP2 (BAR/IMD domain containing adaptor protein 2)
- BCR (BCR activator of RhoGEF and GTPase)
- C2 (complement C2)
- C3 (complement C3)
- C6 (complement C6)
- C9orf72 (C9orf72-SMCR8 complex subunit)
- CA1 (carbonic anhydrase 1)
- CA2 (carbonic anhydrase 2)
- CACNA1A (calcium voltage-gated channel subunit alpha1 A)
- CASP3 (caspase 3)
- CASP8 (caspase 8)
- CBLIF (cobalamin binding intrinsic factor)
- CBS (cystathionine beta-synthase)
- CD68 (CD68 molecule)
- CERS1 (ceramide synthase 1)
- CHRNA4 (cholinergic receptor nicotinic alpha 4 subunit)
- CLN3 (CLN3 lysosomal/endosomal transmembrane protein, battenin)
- CLN6 (CLN6 transmembrane ER protein)
- CLN8 (CLN8 transmembrane ER and ERGIC protein)
- COIL (coilin)
- CRH (corticotropin releasing hormone)
- CST6 (cystatin E/M)
- CSTB (cystatin B)
- CTSB (cathepsin B)
- DMPK (DM1 protein kinase)
- DSP (desmoplakin)
- EIF2B5 (eukaryotic translation initiation factor 2B subunit epsilon)
- EPG5 (ectopic P-granules 5 autophagy tethering factor)
- EPM2A (EPM2A glucan phosphatase, laforin)
- EPM2AIP1 (EPM2A interacting protein 1)
- ERG (ETS transcription factor ERG)
- FGF14 (fibroblast growth factor 14)
- FMR1 (fragile X messenger ribonucleoprotein 1)
- FOS (Fos proto-oncogene, AP-1 transcription factor subunit)
- FUS (FUS DNA/RNA binding protein)
- GAA (alpha glucosidase)
- GAL (galanin and GMAP prepropeptide)
- GAN (gigaxonin)
- GAPDH (glyceraldehyde-3-phosphate dehydrogenase)
- GFAP (glial fibrillary acidic protein)
- GOSR2 (golgi SNAP receptor complex member 2)
- GPI (glucose-6-phosphate isomerase)
- HSPB1 (heat shock protein family B (small) member 1)
- HTT (huntingtin)
- JPH3 (junctophilin 3)
- KCNA1 (potassium voltage-gated channel subfamily A member 1)
- KCNC1 (potassium voltage-gated channel subfamily C member 1)
- KCNQ2 (potassium voltage-gated channel subfamily Q member 2)
- KCTD7 (potassium channel tetramerization domain containing 7)
- KIN (Kin17 DNA and RNA binding protein)
- KY (kyphoscoliosis peptidase)
- MAL (mal, T cell differentiation protein (MAL blood group))
- MAP1LC3B (microtubule associated protein 1 light chain 3 beta)
- MARCO (macrophage receptor with collagenous structure)
- MFN2 (mitofusin 2)
- MT-ATP6 (mitochondrially encoded ATP synthase 6)
- MT-ND6 (mitochondrially encoded NADH dehydrogenase 6)
- MTOR (mechanistic target of rapamycin kinase)
- NAV1 (neuron navigator 1)
- NBR1 (NBR1 autophagy cargo receptor)
- NEU1 (neuraminidase 1)
- NFU1 (NFU1 iron-sulfur cluster scaffold)
- NHLRC1 (NHL repeat containing E3 ubiquitin protein ligase 1)
- NNAT (neuronatin)
- NUCLEOLIN (nucleolin multifunctional protein)
- PFKL (phosphofructokinase, liver type)
- PLEKHG4 (pleckstrin homology and RhoGEF domain containing G4)
- PML (PML nuclear body scaffold)
- POLE (DNA polymerase epsilon, catalytic subunit)
- POLG (DNA polymerase gamma, catalytic subunit)
- POMC (proopiomelanocortin)
- PPP1R3C (protein phosphatase 1 regulatory subunit 3C)
- PRICKLE1 (prickle planar cell polarity protein 1)
- PRKN (parkin RBR E3 ubiquitin protein ligase)
- PRNP (prion protein (Kanno blood group))
- PTER (phosphotriesterase related)
- PTGS2 (prostaglandin-endoperoxide synthase 2)
- RERE (arginine-glutamic acid dipeptide repeats)
- RHO (rhodopsin)
- SCARB2 (scavenger receptor class B member 2)
- SCD (stearoyl-CoA desaturase)
- SCN1A (sodium voltage-gated channel alpha subunit 1)
- SERPINI1 (serpin family I member 1)
- SGK1 (serum/glucocorticoid regulated kinase 1)
- SP1 (Sp1 transcription factor)
- SQSTM1 (sequestosome 1)
- STS (steroid sulfatase)
- STUB1 (STIP1 homology and U-box containing protein 1)
- SUMO1 (small ubiquitin like modifier 1)
- SV2A (synaptic vesicle glycoprotein 2A)
- TBC1D24 (TBC1 domain family member 24)
- TBP (TATA-box binding protein)
- TG (thyroglobulin)
- TK2 (thymidine kinase 2)
- TLE5 (TLE family member 5, transcriptional modulator)
- TRMU (tRNA mitochondrial 2-thiouridylase)
- TTPA (alpha tocopherol transfer protein)
- UCN (urocortin)

Gene list: Dentatorubral pallidoluysian atrophy
